DisGeNET Gene-Disease Associations
Organism: Homo sapiens
Source: Harmonizome
Gene-disease associations sourced from curated repositories, GWAS catalogues, animal models and the scientific literature

Caudal Duplication Anomaly: AXIN1
Menstruation, Retrograde: HMGB1, SOX9, VEGFA
Erythroplakia Of Mouth: ABCG2, ALDH1A1, BMI1, PDPN, TP53
Pleural Effusion Associated With Pulmonary Infection: ADA, CEACAM5, PLAT, PLG, SERPINE1
Combined Malonic And Methylmalonic Aciduria: ACSF3
Macrodactyly, Somatic: PIK3CA
Carcinoma In Situ Of Penis: HBB
Squamous Cell Carcinoma Of Vagina: CDKN2A
Disease Due To Neisseria: CFH
Periocular Capillary Hemangioma: NOTCH2
Familial Hyperprolactinemia: PRLR
Tooth Eruption Disorder: TNFSF11
Polyposis Of Gastric Fundus Without Polyposis Coli: ALK, APC, PLA2G2A, TP53
Pancreatic Agenesis: GATA6, NDRG1, PDX1, PTF1A
Myofascial Pain Syndromes: BDNF, MAPK8, NGF, NTRK1, PTGS2
Mucoepidermoid Carcinoma Of Parotid Gland: CRTC1, EGFR
Pleuroperitoneal Communication: ALB
Desmoplastic Trichoepithelioma: EGFR, KRT19, MYB
Severe Acute Respiratory Infection: CCR5, PER2
Supernumerary Cusp: SOSTDC1
Childhood Acute Eosinophilic Leukemia: ACSL5, ACSL6, ETV6
Familial Schizencephaly: COL4A1, EMX2, SHH, SIX3
Pulmonary Renal Syndrome: FCGR2A, MPO
Fasciculoventricular Accessory Pathway: PRKAG2
Alloimmune Thrombocytopenia: ITGA2, THPO
Fibrosing Adenosis: CSF1R, ERBB2, IFT88, TP53
Systemic Mycosis: EXOSC3, GATA2, LGALS3, S100A10
  A fungal infectious disease that results_in infection of internal organs and tissues located_in human body, has_material_basis_in Fungi, which enter the body via the respiratory tract, through the gut, paranasal sinuses or skin and spread through the bloodstream to multiple organs. (Human Disease Ontology, DOID_0050136)
Unilateral Polymicrogyria: PAX6, TUBB2B
  Excessive number of small gyri (convolutions) on the surface of one side of the brain. (Human Phenotype Ontology, HP_0006927)
Longitudinal Deficiency Of Radius: LMBR1, SHH
Progressive Encephalomyelitis With Rigidity: GAD2, GLRA1, ISYNA1, NOS2, NR4A2
